17150101-TableS1b
Homo sapiens, Harmonizome dataset GeneSigDB Published Gene Signatures

Study: PMID:17150101
Link: http://genesigdb.org/genesigdb/signaturedetail.jsp?signatureId=17150101-TableS1b
Set type: PubMedID
Association: gene-PubMedID associations by PubMedID of publication reporting gene signature
Measurement: association by data aggregation

Genes (14):
BTG2 CA2 CDKN1A FBXO2 FXYD3 GM2A HSD17B2 INPP5D MBIP MYO18A ST6GALNAC2 SULF2 TM7SF3 TNFRSF14
